GO term: ferric iron binding
Species: Candidozyma auris
Database: Gene Ontology annotations
Description: Binding to a ferric iron ion, Fe(III).
Identifier: GO:0008199
Parent terms: is a iron ion binding
Aspect: molecular function
Evidence codes: IEA electronic annotation

Genes annotated directly (2):
- B9J08_004189: enables, IEA
- CJI97_004253: enables, IEA
